GO0000070 mitotic sister chromatid segregation
Homo sapiens, miEAA, miRWalk GO mature

microRNAs (34):
hsa-miR-744-5p, hsa-let-7b-5p, hsa-miR-21-5p, hsa-miR-339-5p, hsa-miR-320a-3p, hsa-miR-215-5p, hsa-let-7e, hsa-miR-423-3p, hsa-let-7e-5p, hsa-miR-222-3p, hsa-miR-484, hsa-miR-769-5p, hsa-miR-124-3p, hsa-miR-92a-1-5p, hsa-miR-93-5p, hsa-miR-149-5p, hsa-miR-193b-3p, hsa-miR-10a-5p, hsa-miR-128-3p, hsa-miR-26b-5p, hsa-miR-192-5p, hsa-miR-324-5p, hsa-miR-328-3p, hsa-miR-615-3p, hsa-miR-196a-5p,
hsa-miR-1-3p, hsa-miR-18a-3p, hsa-miR-92a-3p, hsa-miR-744-3p, hsa-let-7d-5p, hsa-miR-210-3p, hsa-miR-877-3p, hsa-miR-221-3p, hsa-miR-93-3p
